TG(20:0/22:2(13Z,16Z)/22:4(7Z,10Z,13Z,16Z))
Homo sapiens, Harmonizome dataset HMDB Metabolites of Enzymes

Link: http://www.hmdb.ca/metabolites/HMDB46014
Set type: metabolite
Association: protein-metabolite associations by manual literature curation
Measurement: association by literature curation

Genes (34):
P4HB, MOGAT3, CPT1B, CEL, MGLL, PLB1, LIPA, LIPG, DGAT1, APOA5, CPT2, PNLIPRP2, LIPC, PNPLA3, APOB, LPL, CPT1A, APOE, CETP, MTTP, MOGAT1, PNPLA4, APOA4, LIPE, CES1,
MOGAT2, SLC27A1, LIPF, APOC3, CD36, APOA1, PNLIPRP1, PNLIP, DGAT2
